microRNA set: Morc2a
Species: Mus musculus
Database: miEAA, miRTarBase mature

microRNAs (2):
- mmu-miR-181a-5p
- mmu-miR-9-5p
